# PD233644

Organism: Homo sapiens
Source: Probes & Drugs

Targets (12):
- GAA (alpha glucosidase): biochemical pActivity 4.45
- GLA (galactosidase alpha): biochemical pActivity 4.45
- ALDH1A1 (aldehyde dehydrogenase 1 family member A1): biochemical pActivity 4.55
- HPGD (15-hydroxyprostaglandin dehydrogenase): biochemical pActivity 6.1
- KDM4E (lysine demethylase 4E): biochemical pActivity 4.8
- IMPA1 (inositol monophosphatase 1): biochemical pActivity 4.9
- AMPC: biochemical pActivity 5.4
- CASP7 (caspase 7): biochemical pActivity 4.9
- CASP1 (caspase 1): biochemical pActivity 4.9
- HSD17B10 (hydroxysteroid 17-beta dehydrogenase 10): biochemical pActivity 5.25
- TGR: biochemical pActivity 4.2
- M1AAP: biochemical pActivity 4.54
